inward rectifier potassium channel complex (GO:1902937)
Mus musculus, miEAA, GO Annotations indirect mature

microRNAs (5):
mmu-miR-297a-5p, mmu-miR-340-5p, mmu-miR-124-3p, mmu-miR-26a-5p, mmu-miR-365-3p
